thiocyanate metabolic process
Bos taurus, Gene Ontology annotations

The chemical reactions and pathways involving thiocyanate, the anion of thiocyanic acid, a toxic cyanide derivative commonly formed as a by-product in the production of gas for fuel, coke, and substances for chemical industries.

Identifier: GO:0018969
Synonyms: thiocyanate metabolism; thiocyanic acid metabolic process; thiocyanic acid metabolism
Parent terms: is a sulfur compound metabolic process
Aspect: biological process
Evidence codes: IEA electronic annotation

Genes annotated directly (2):
- LPO (lactoperoxidase): involved in, IEA
- PXDN (peroxidasin): involved in, IEA
